# PMC8442956-table1.xlsx-Data Sheet 1-DNMT1 DNMT1

Organism: Homo sapiens
Source: Enrichr library Rummagene transcription factors
Set type: gene sets mined from supplementary tables of open-access papers
Resource: https://rummagene.com/

Genes (24):
APPL1, FKBP3, HDAC2, HMG20B, KDM1A, MAP1LC3B, MAP1LC3B2, MBD3, MTA1, MTA2, MYBL2, NR2F2, PHF21A, RBBP4, RBBP7, RBL1, RCOR1, RERE, RUNX1T1, RUNX2, SENP1, SIN3A, SIN3B, TFCP2

Study: PMC8442956
